Organism: Mus musculus
Source: Rat Genome Database disease ontology annotations
Evidence codes: IEP expression pattern; IMP mutant phenotype; ISO sequence orthology

Genes annotated directly (20):
- Plac8 (placenta-specific 8): IMP PMID:32639988
- Saa1 (serum amyloid A 1): ISO PMID:24888898
- Duox2 (dual oxidase 2): severity, IMP PMID:25751630; IMP PMID:28936773; IMP PMID:29556357
- Il21 (interleukin 21): IMP PMID:25251568
- Il27 (interleukin 27): ISO PMID:22343630
- Btk (Bruton agammaglobulinemia tyrosine kinase): ameliorates, IMP PMID:29516781
- Ripk3 (receptor-interacting serine-threonine kinase 3): exacerbates, IMP PMID:27321907; IMP PMID:32200799 | susceptibility, IMP PMID:28410401
- Duox1 (dual oxidase 1): ISO PMID:24888898
- Stat2 (signal transducer and activator of transcription 2): exacerbates, IMP PMID:30337919
- Ifih1 (interferon induced with helicase C domain 1): IEP PMID:25751630
- Mx1 (MX dynamin-like GTPase 1): ameliorates, IMP PMID:1371172; IMP PMID:30696001; ISO PMID:30945621; 1 more
- Mir146 (microRNA 146): ameliorates, IMP PMID:30611999
- Marco (macrophage receptor with collagenous structure): ameliorates, IMP PMID:21562316
- Ppia (peptidylprolyl isomerase A): ameliorates, ISO PMID:27354005
- Lrg1 (leucine-rich alpha-2-glycoprotein 1): ISO PMID:24888898
- Map3k8 (mitogen-activated protein kinase kinase kinase 8): exacerbates, IMP PMID:26241898
- Mapk8 (mitogen-activated protein kinase 8): ameliorates, IMP PMID:22514650
- Atm (ataxia telangiectasia mutated): exacerbates, IMP PMID:31509427
- Mavs (mitochondrial antiviral signaling protein): disease progression, IMP PMID:27438481
- Rigi (RNA sensor RIG-I): IEP PMID:25751630

Disease: influenza A
A viral infectious disease that results in infection, located in respiratory tract, has material basis in Influenza virus A, which are transmitted by droplet spread of oronasal secretions during coughing, sneezing, or talking from an infected person. It is a highly contagious disease that has symptom chills, has symptom fever, has symptom sore throat, has symptom runny nose, has symptom muscle pains, has symptom severe headache, has symptom cough, and has symptom weakness. Because type A influenza viruses mutate quickly, creating new strains from one flu season to the next., past flu vaccinations will not prevent infection from a new strain.
Identifier: DOID:9000371
Synonyms: Influenza caused by Influenza A virus; Influenza due to Influenza A virus
Parent terms: is a Human Influenza
